Organism: Mus musculus
Source: miEAA, miRTarBase mature

microRNAs (1):
mmu-miR-3108-5p

microRNA set: Nars2
